Organism: Homo sapiens
Source: GeneSigDB
Tissue: Viral
Study organism: Human
Platform: affy_U133Plus2
Source paper: PMID 18803589, Table11

Genes (44):
- CDH17 (cadherin 17)
- DCUN1D4 (defective in cullin neddylation 1 domain containing 4)
- LGR5 (leucine rich repeat containing G protein-coupled receptor 5)
- ABCA1 (ATP binding cassette subfamily A member 1)
- CYP26B1 (cytochrome P450 family 26 subfamily B member 1)
- HAX1 (HCLS1 associated protein X-1)
- CSPP1 (centrosome and spindle pole associated protein 1)
- PRKD3 (protein kinase D3)
- BLVRB (biliverdin reductase B)
- TEX15 (testis expressed 15, meiosis and synapsis associated)
- C4BPA (complement component 4 binding protein alpha)
- NNMT (nicotinamide N-methyltransferase)
- SLPI (secretory leukocyte peptidase inhibitor)
- TIMM10 (translocase of inner mitochondrial membrane 10)
- ACE2 (angiotensin converting enzyme 2)
- RHOU (ras homolog family member U)
- GORAB (golgin, RAB6 interacting)
- ATP2B1 (ATPase plasma membrane Ca2+ transporting 1)
- CXCL5 (C-X-C motif chemokine ligand 5)
- PNN (pinin, desmosome associated protein)
- GALNT2 (polypeptide N-acetylgalactosaminyltransferase 2)
- ABCG1 (ATP binding cassette subfamily G member 1)
- DLX2 (distal-less homeobox 2)
- ZRANB2 (zinc finger RANBP2-type containing 2)
- NR2F2 (nuclear receptor subfamily 2 group F member 2)
- CREB1 (cAMP responsive element binding protein 1)
- TAGLN (transgelin)
- FABP1 (fatty acid binding protein 1)
- YES1 (YES proto-oncogene 1, Src family tyrosine kinase)
- PTBP2 (polypyrimidine tract binding protein 2)
- S100P (S100 calcium binding protein P)
- CA4 (carbonic anhydrase 4)
- CXCL8 (C-X-C motif chemokine ligand 8)
- ORM2 (orosomucoid 2)
- SIRT1 (sirtuin 1)
- ABI1 (abl interactor 1)
- ANKLE2 (ankyrin repeat and LEM domain containing 2)
- CYP2B6 (cytochrome P450 family 2 subfamily B member 6)
- NPPB (natriuretic peptide B)
- ANKRD10 (ankyrin repeat domain 10)
- TANC1 (tetratricopeptide repeat, ankyrin repeat and coiled-coil containing 1)
- TTR (transthyretin)
- LPGAT1 (lysophosphatidylglycerol acyltransferase 1)
- PI3 (peptidase inhibitor 3)

Signature: Viral_Pazienza08_52genes
Table 1. Fold change in transcript levels (by microarray analysis) in Huh-7 cells transfected with the genotype 1b core protein vs cells expressing the green fluorescence protein-expressing vector
